# ATAC Complex (GO:0140672)

Organism: Homo sapiens
Source: Enrichr library GO Cellular Component 2026
Set type: genes annotated to a Gene Ontology cellular component
Resource: http://www.geneontology.org/

Genes (12):
WDR5 YEATS2 POLE4 KAT2A KAT2B MAP3K7 TADA3 MBIP POLE3 DR1 SGF29 KAT14
